PMC7772531-mmc1.xlsx-DOWN LGG - UP GBM-Unnamed 5
Homo sapiens, Enrichr library Rummagene signatures

Study: PMC7772531
Set type: gene sets mined from supplementary tables of open-access papers
Resource: https://rummagene.com/

Labelled up (17):
- ALCAM (activated leukocyte cell adhesion molecule)
- CD274 (CD274 molecule)
- CDH3 (cadherin 3)
- LRRC4C (leucine rich repeat containing 4C)
- NECTIN3 (nectin cell adhesion molecule 3)
- NLGN1 (neuroligin 1)
- NLGN4X (neuroligin 4 X-linked)
- NLGN4Y (neuroligin 4 Y-linked)
- NRXN2 (neurexin 2)
- NTNG1 (netrin G1)
- PDCD1LG2 (programmed cell death 1 ligand 2)
- PECAM1 (platelet and endothelial cell adhesion molecule 1)
- SDC3 (syndecan 3)
- SDC4 (syndecan 4)
- SELL (selectin L)
- VCAM1 (vascular cell adhesion molecule 1)
- VCAN (versican)
